# Mcm2 (minichromosome maintenance complex component 2)

Organism: Mus musculus
Source: RegNetwork

Targets (124):
Aire, Asf1b, Atad2, Atr, Atrip, Aurka, Aurkb, Birc5, Bub1b, Ccna2, Ccnb1, Ccnb2, Cdc20, Cdc45, Cdc7, Cdca5, Cdca7, Cdk1, Cdk2, Cdkn1a, Cdt1, Cenpa, Cenpe, Cenph, Cenpn,
Cep55, Chek1, Chtf18, Ckap2, Cks1b, Cks2, Clspn, Dbf4, Dnajc9, Dnmt1, Emb, Esco2, Espl1, Exo1, Ezh2, Fbxo5, Fen1, Fignl1, Gins1, Gins4, H2ax, H3c10, H3c14, H3f3a, Hmgb2,
Kif11, Kif22, Kif23, Kif4, Kntc1, Lig1, Lrwd1, Mcm10, Mcm3, Mcm4, Mcm6, Mcm7, Melk, Mki67, Mms22l, Msh6, Nasp, Ncapg, Ncapg2, Ncaph, Ndc80, Nup37, Nup43, Orc1, Orc2,
Orc3, Orc4, Orc5, Orc6, Pbk, Pclaf, Pcna, Pimreg, Pkmyt1, Plk1, Plk4, Pola1, Pola2, Pold1, Pold2, Pole, Pole2, Prim1, Prim2, Racgap1, Rad54l, Rb1, Rfc2, Rfc3, Rpa1,
Rpa2, Rpa3, Rrm1, Rrm2, Sgo1, Shcbp1, Skp2, Slbp, Smc4, Spag5, Spc25, Spdl1, Timeless, Tipin, Tk1, Top2a, Topbp1, Tpx2, Trip13, Ttk, Tyms, Ube2c, Uhrf1, Zwilch
